Organism: Homo sapiens
Source: miEAA, miRTarBase mature

microRNAs (4):
- hsa-miR-1-3p
- hsa-miR-124-3p
- hsa-miR-134-5p
- hsa-miR-29b-3p

microRNA set: ANGPTL4
